microRNA set: negative regulation of monoatomic ion transport (GO:0043271)
Species: Homo sapiens
Database: miEAA, GO Annotations indirect mature

microRNAs (41):
- hsa-miR-526b-5p
- hsa-miR-548m
- hsa-miR-130a-3p
- hsa-miR-488-3p
- hsa-miR-519b-3p
- hsa-miR-4295
- hsa-miR-130b-3p
- hsa-miR-106b-5p
- hsa-miR-4503
- hsa-miR-4309
- hsa-miR-6792-5p
- hsa-miR-548p
- hsa-miR-17-5p
- hsa-miR-501-5p
- hsa-miR-101-5p
- hsa-miR-301a-3p
- hsa-miR-20b-5p
- hsa-miR-519d-3p
- hsa-miR-548ah-5p
- hsa-miR-500a-5p
- hsa-miR-577
- hsa-miR-5681a
- hsa-miR-454-3p
- hsa-miR-93-5p
- hsa-miR-489-3p
- hsa-miR-4653-3p
- hsa-miR-301b-3p
- hsa-miR-4662a-3p
- hsa-miR-513b-3p
- hsa-miR-106a-5p
- hsa-miR-4796-3p
- hsa-miR-3198
- hsa-miR-6730-5p
- hsa-miR-526b-3p
- hsa-miR-578
- hsa-miR-519a-3p
- hsa-miR-519c-3p
- hsa-miR-744-5p
- hsa-miR-3666
- hsa-miR-20a-5p
- hsa-miR-3609
